PD242533
Homo sapiens, Probes & Drugs

Targets (6):
- DNAB: biochemical pActivity 4.29
- GAA (alpha glucosidase): biochemical pActivity 4.35
- KDM4E (lysine demethylase 4E): biochemical pActivity 4.75
- KMT2A (lysine methyltransferase 2A): biochemical pActivity 4.5
- MAPT (microtubule associated protein tau): biochemical pActivity 4.5
- RAD51 (RAD51 recombinase): biochemical pActivity 4.26
